Disease: HMN (Hereditary Motor Neuropathy) Proximal Type I
Species: Homo sapiens
Database: DisGeNET, all sources
UMLS: C0043116
Class: Disease or Syndrome

Score 0.3 or more (4):
- SMN1 (survival of motor neuron 1, telomeric)
- SMN2 (survival of motor neuron 2, centromeric)
- NAIP (NLR family apoptosis inhibitory protein)
- DYNC1H1 (dynein cytoplasmic 1 heavy chain 1)

Score 0.1 to 0.3 (4):
- VPS54 (VPS54 subunit of GARP complex)
- STMN1 (stathmin 1)
- SNRPN (small nuclear ribonucleoprotein polypeptide N)
- SNURF (SNRPN upstream open reading frame)

Score below 0.1, mostly text-mined (26):
- IGHMBP2 (immunoglobulin mu DNA binding protein 2)
- BCL2 (BCL2 apoptosis regulator)
- IGFALS (insulin like growth factor binding protein acid labile subunit)
- SOD1 (superoxide dismutase 1)
- SCO2 (synthesis of cytochrome C oxidase 2)
- GUSBP14 (GUSB pseudogene 14)
- GUSBP3 (GUSB pseudogene 3)
- GUSBP1 (GUSB pseudogene 1)
- ACTA1 (actin alpha 1, skeletal muscle)
- APRT (adenine phosphoribosyltransferase)
- AVPR2 (arginine vasopressin receptor 2)
- DES (desmin)
- ERBB4 (erb-b2 receptor tyrosine kinase 4)
- ERCC2 (ERCC excision repair 2, TFIIH core complex helicase subunit)
- ERCC3 (ERCC excision repair 3, TFIIH core complex helicase subunit)
- GTF2H1 (general transcription factor IIH subunit 1)
- GTF2H2 (general transcription factor IIH subunit 2)
- GTF2H3 (general transcription factor IIH subunit 3)
- GTF2H4 (general transcription factor IIH subunit 4)
- HSPG2 (heparan sulfate proteoglycan 2)
- MFAP1 (microfibril associated protein 1)
- PLP1 (proteolipid protein 1)
- TBCD (tubulin folding cofactor D)
- UBA1 (ubiquitin like modifier activating enzyme 1)
- COIL (coilin)
- GTF2H5 (general transcription factor IIH subunit 5)
